Organism: Homo sapiens
Source: miEAA, NPInter precursor

microRNAs (1):
hsa-mir-29c

microRNA set: SLC38A9
